# vitamin binding

Organism: Gallus gallus
Source: Gene Ontology annotations
Aspect: molecular function
Evidence codes: IEA electronic annotation

Binding to a vitamin, one of a number of unrelated organic substances that occur in many foods in small amounts and that are necessary in trace amounts for the normal metabolic functioning of the body.

Genes annotated directly (2):
- PANK3 (pantothenate kinase 3): enables, IEA
- PYGL (phosphorylase, glycogen, liver): enables, IEA

Further genes annotated to more specific terms (102):
- A0A8V1AGA3
- AADAT (aminoadipate aminotransferase)
- ABAT (4-aminobutyrate aminotransferase)
- ABCA4 (ATP binding cassette subfamily A member 4)
- ACACA (acetyl-CoA carboxylase alpha)
- ACCS (1-aminocyclopropane-1-carboxylate synthase homolog (inactive))
- ACCSL (1-aminocyclopropane-1-carboxylate synthase homolog (inactive) like)
- AGXT (alanine-glyoxylate aminotransferase)
- AGXT2 (alanine--glyoxylate aminotransferase 2)
- ALAS1 (5'-aminolevulinate synthase 1)
- ALB (albumin)
- AVD (avidin)
- AVDL (avidin-like)
- AVR1
- AVR2 (avidin related protein 2)
- AVR4
- CBLIF (cobalamin binding intrinsic factor)
- CBS (cystathionine beta-synthase)
- CHDSD (chicken D-serine dehydratase)
- CISD1 (CDGSH iron sulfur domain 1)
- CSAD (cysteine acid decarboxylase)
- CTH (cystathionine gamma-lyase)
- CYP2R1 (cytochrome P450 family 2 subfamily R member 1)
- CYP2W2 (cytochrome P450, family 2, subfamily W, polypeptide 2)
- DDC (dopa decarboxylase)
- DHTKD1 (dehydrogenase E1 and transketolase domain containing 1)
- EGLN1 (egl-9 family hypoxia inducible factor 1)
- EGLN3 (egl-9 family hypoxia inducible factor 3)
- ETNPPL (ethanolamine-phosphate phospho-lyase)
- FASN (fatty acid synthase)
- FTCD (formimidoyltransferase cyclodeaminase)
- GAD1 (glutamate decarboxylase 1)
- GAD2 (glutamate decarboxylase 2)
- GADL1 (glutamate decarboxylase like 1)
- GC (GC vitamin D binding protein)
- GCAT (glycine C-acetyltransferase)
- GDF2 (growth differentiation factor 2)
- GLDC (glycine decarboxylase)
- GOT1 (glutamic-oxaloacetic transaminase 1)
- GOT2 (glutamic-oxaloacetic transaminase 2)
- GPT2 (glutamic--pyruvic transaminase 2)
- HACL1 (2-hydroxyacyl-CoA lyase 1)
- HDC (histidine decarboxylase)
- HLCS (holocarboxylase synthetase)
- HYDIN (HYDIN, axonemal central pair apparatus protein)
- ILVBL (ilvB acetolactate synthase like)
- KYAT1 (kynurenine aminotransferase 1)
- KYAT3 (kynurenine aminotransferase 3)
- KYNU (kynureninase)
- LOC121108602 (avidin-related protein 1)
- LOC426220 (avidin-related protein 6-like)
- LOC427416 (avidin-related protein 2-like)
- MMAB (metabolism of cobalamin associated B)
- MOCOS (molybdenum cofactor sulfurase)
- MTARC1 (mitochondrial amidoxime reducing component 1)
- MTHFS (methenyltetrahydrofolate synthetase)
- MTR (5-methyltetrahydrofolate-homocysteine methyltransferase)
- MUT (methylmalonyl-CoA mutase)
- NFS1 (NFS1, cysteine desulfurase)
- OAT (ornithine aminotransferase)
- OGDH (oxoglutarate dehydrogenase)
- OGDHL (oxoglutarate dehydrogenase like)
- OGFOD1 (2-oxoglutarate and iron dependent oxygenase domain containing 1)
- OGFOD2 (2-oxoglutarate and iron dependent oxygenase domain containing 2)
- OPN4 (opsin 4)
- OPN5 (opsin 5)
- P3H1 (prolyl 3-hydroxylase 1)
- P3H2 (prolyl 3-hydroxylase 2)
- P3H3 (prolyl 3-hydroxylase 3)
- P4HA1 (prolyl 4-hydroxylase subunit alpha 1)
- P4HA2 (prolyl 4-hydroxylase subunit alpha 2)
- P4HA3 (prolyl 4-hydroxylase subunit alpha 3)
- P4HTM (prolyl 4-hydroxylase, transmembrane)
- PDXDC1 (pyridoxal dependent decarboxylase domain containing 1)
- PDXK (pyridoxal (pyridoxine, vitamin B6) kinase)
- PHYH (phytanoyl-CoA 2-hydroxylase)
- PHYKPL (5-phosphohydroxy-L-lysine phospho-lyase)
- PLOD1 (procollagen-lysine, 2-oxoglutarate 5-dioxygenase 1)
- PLOD2 (procollagen-lysine,2-oxoglutarate 5-dioxygenase 2)
- PNPO (pyridoxamine 5'-phosphate oxidase)
- PROSC (proline synthetase cotranscribed homolog (bacterial))
- PSAT1 (phosphoserine aminotransferase 1)
- PYGB (phosphorylase, glycogen; brain)
- RBP1 (retinol binding protein 1)
- RBP4 (retinol binding protein 4)
- RHO (rhodopsin)
- RLBP1 (retinaldehyde binding protein 1)
- SDSL (serine dehydratase like)
- SGPL1 (sphingosine-1-phosphate lyase 1)
- SHMT1 (serine hydroxymethyltransferase 1)
- SLC19A1 (solute carrier family 19 member 1)
- SPTLC1 (serine palmitoyltransferase long chain base subunit 1)
- SPTLC2 (serine palmitoyltransferase long chain base subunit 2)
- SPTLC3 (serine palmitoyltransferase long chain base subunit 3)
- SRR (serine racemase)
- TCN2 (transcobalamin 2)
- THNSL1 (threonine synthase like 1)
- THNSL2 (threonine synthase like 2)
- TKT (transketolase)
- TPK1 (thiamin pyrophosphokinase 1)
- TTPA (alpha tocopherol transfer protein)
- VDR (vitamin D (1,25- dihydroxyvitamin D3) receptor)

Identifier: GO:0019842
Parent terms: is a small molecule binding
Child terms with annotated genes: vitamin D binding (3); folic acid binding (3); vitamin E binding (1); biotin binding (10); retinal binding (6); retinol binding (4); thiamine binding (1); thiamine pyrophosphate binding (7); phosphopantetheine binding (1); L-ascorbic acid binding (15); cobalamin binding (5); vitamin B6 binding (48)
